Organism: Saccharomyces cerevisiae S288C
Source: Gene Ontology annotations
Aspect: molecular function
Evidence codes: IBA biological aspect of ancestor; IDA direct assay; IEA electronic annotation; IGI genetic interaction; IMP mutant phenotype; IPI physical interaction

Genes annotated directly (28):
- HIR2 (Hir2p): enables, IDA PMID:9001207
- SWC4 (Swc4p): enables, IBA
- HMRA1 (Hmra1p): enables, IDA PMID:1977088
- TUP1 (chromatin-silencing transcriptional regulator TUP1): enables, IDA PMID:9741624; IMP PMID:9741624; IBA
- WHI5 (transcriptional repressor WHI5): enables, IDA PMID:15210111; IGI with STB1 PMID:19745812; IMP PMID:19745812
- DIG1 (Dig1p): enables, IDA PMID:10825185
- WTM1 (transcriptional modulator): enables, IDA PMID:9234739; IEA
- HIR1 (Hir1p): enables, IDA PMID:9001207
- SIN3 (transcriptional regulator SIN3): enables, IMP PMID:9150136; IPI with UME6 (has input UME6) PMID:9150136; IEA; IBA
- SIR2 (NAD-dependent histone deacetylase SIR2): enables, IBA
- RPD3 (histone deacetylase RPD3): enables, IMP PMID:9150136; IPI with SIN3 (has input SIN3) PMID:9150136
- HIR3 (Hir3p): enables, IMP PMID:9001207; IBA
- SAP30 (Sap30p): enables, IMP PMID:9651585; IBA
- HST1 (histone deacetylase HST1): enables, IBA
- WTM2 (transcriptional modulator): enables, IDA PMID:9234739; IEA
- DIG2 (Dig2p): enables, IDA PMID:10825185
- ROX1 (Rox1p): enables, IMP PMID:14665463
- SRB7 (Srb7p): enables, IMP PMID:11118219; IPI with TUP1 (has input TUP1) PMID:11118219
- MED8 (RNA polymerase II mediator complex subunit MED8): enables, IPI with RGT1 (has input RGT1) PMID:16528100
- CYC8: enables, IDA PMID:9741624; IPI with RFX1 (has input RFX1) PMID:9741624
- SIF2 (Sif2p): enables, IEA; IBA
- BUR6: enables, IGI with NCB2 PMID:10713169; IMP PMID:10713169; IDA PMID:9023340
- URE2 (glutathione peroxidase): enables, IEA
- CRF1 (Crf1p): enables, IDA PMID:15620355
- UME1 (Ume1p): enables, IDA PMID:9234739; IEA
- OPI1 (transcriptional regulator OPI1): enables, IPI with SIN3 (has input SIN3) PMID:11454208; IEA; IBA
- SKO1 (Sko1p): enables, IGI with HOG1 PMID:11230135; IMP PMID:11230135
- NCB2: enables, IGI with BUR6 PMID:10713169; IMP PMID:10713169; IDA PMID:9023340; IMP PMID:9023340

GO term: transcription corepressor activity
A transcription coregulator activity that represses or decreases the transcription of specific gene sets via binding to a DNA-binding transcription factor at a specific genomic locus, either on its own or as part of a complex. Corepressors often act by altering chromatin structure and modifications. For example, one class of transcription corepressors modifies chromatin structure through covalent modification of histones. A second class remodels the conformation of chromatin in an ATP-dependent fashion. A third class modulates interactions of DNA-bound DNA-binding transcription factors with other transcription coregulators.
Identifier: GO:0003714
Synonyms: transcription co-repressor activity
Parent terms: is a transcription coregulator activity
